# Mdm4 (MDM4 regulator of p53)

Organism: Mus musculus
Source: RegNetwork

Targets (6):
- Ywhag (tyrosine 3-monooxygenase/tryptophan 5-monooxygenase activation protein, gamma polypeptide)
- Cdkn1a (cyclin dependent kinase inhibitor 1A)
- Trp53 (transformation related protein 53)
- Mdm2 (MDM2 proto-oncogene)
- Usp7 (ubiquitin specific peptidase 7)
- Ubc (ubiquitin C)
